Organism: Homo sapiens
Source: Harmonizome dataset Pathway Commons Protein-Protein Interactions
Set type: interacting protein
Association: protein-protein associations from low-throughput or high-throughput protein-protein interaction data
Measurement: association by data aggregation

Genes (1611):
MVP, PRPF19, RPS6KB2, IPO4, RPL30, MCM3, RANBP1, HMGB2, MRPL43, HNRNPDL, GPKOW, MYH9, CKAP5, MED16, MTDH, DHRS2, ZNF638, PHC2, RFC5, DOCK8, TSN, PTPN9, POLR1C, NAP1L1, POLR2H,
LSM7, ALDH1B1, DIDO1, POLR2C, GSTP1, DUS3L, PFN1, SPTBN1, HSPD1, PFKFB2, COPS7A, IST1, ST13P4, CCDC22, RPS24, H3-3A, RPS3, MCM2, SF3B5, RNF32-DT, DAP3, MYC, HNRNPK, H1-2, GEMIN6,
FBL, ACTL6A, FNTB, ZC3HAV1, RBM45, PNP, TALDO1, SF3B2, FYTTD1, THAP1, YBX3, USP39, CASP3, PABPC4, RPL3, HKDC1, RARS1, WAPL, PIN1, LUC7L3, NUP210, SNW1, RPL11, PSMC5, LRRC40,
NOP53, SGTA, NACA, CAVIN1, CTNNB1, LMNA, KIF5B, RPL31, PRRC2C, CDC16, PPP1CB, DKC1, VAPA, SERBP1, TRIM28, PRP4K, NFATC2IP, HNF4A, ACAT1, RING1, DDX5, DDX21, KMT2D, RALY, RBM17,
PLLP, BUB3, CHD8, TUBB, HARS2, ACTG1, PAXIP1, CLTCL1, PLOD1, EIF4A3, PDLIM7, VCAM1, FN1, RABL6, ATP6V1B2, YARS1, MAP2K3, EIF4A1, MELK, VPS33B, LYPLA1, DIS3, ANXA1, SNRPD1, SEC31A,
POLR2E, MICU1, EPS15L1, IFI16, SMC4, SMARCD1, PUM2, ZC3H15, COASY, DECR1, PCBP2, KHSRP, LAD1, SF3B1, RPS4Y1, ZBTB7C, SYK, ACTR2, HNRNPL, RPS28, SARNP, NR2C2, GTF3C2, RAD50, UFL1,
TSPAN8, STAT5B, ELAVL1, PSMC3, RACGAP1, GRB2, KRT16, ATM, DNAJC13, CPSF2, RPS5, CNOT1, RBMX, DPY30, CAPZA1, TUBA4A, ZC3H11A, VCP, TUBB4B, MARCKSL1, MYO1C, SLC25A1, UHRF1, PTBP3, FEN1,
TRIM25, ANPEP, ANAPC2, BRCA1, SEPTIN9, SNRPA1, SEC23B, RPL24, RPLP0, RPL10A, NME2, HBE1, PPIH, PHB1, FUBP3, TUBG1, SMC3, HSPA1B, SUB1, PLK1, ATP5ME, VARS2, MAPRE1, NCOR2, LMNB1,
TFRC, H3-4, CTSD, PLRG1, NUDT4, CUL3, RPL21, THOC1, CTNNA1, NADSYN1, ESF1, EEF1D, RBBP4, POLRMT, MCM5, CPSF4, TPX2, PUF60, KIF11, MACROD1, UBC, CWF19L1, UBL4A, STAT1, SMARCE1,
ANKHD1, CSK, SRSF7, CAND1, BABAM2, MED12L, COPS3, PDS5A, UNC45A, HTATSF1, IPO5, FERMT3, RFC1, TMOD3, MSN, FSCN1, PRKCI, GP1BB, DSP, MACF1, ME2, CLINT1, YY1, RTRAF, RBM26,
INPPL1, SRSF6, UBE2O, BRD2, SART1, WDR11, PMVK, AGBL1, SNRPB2, ZRANB2, DDX19A, HECW2, GTPBP10, TRUB1, EIF3D, MCM7, BLM, DOCK1, RPP38, IGF2BP3, TOP1, TKFC, RUVBL1, PSMB2, ITGB4,
ESD, PHKA2, HNRNPU, KHDRBS1, RTCB, CNOT12, GNL3, DDX54, SCO2, RPL13, KARS1, CAPZB, PIK3R4, MVB12A, RPL38, H1-5, COPB2, C19orf53, MYL6, ACSS2, ACTR3, WRNIP1, EXOSC6, USP7, LDLRAP1,
XPO6, NUDC, DDX18, RPLP1, WDR18, GSTK1, MAX, HBS1L, MLKL, MYO1E, ATP5F1B, AIP, RBM14, SARS1, TUBGCP3, STK24, SRRM1, DDX1, PUS1, RCC2, HNRNPH3, NELFCD, EIF2S2, DNM1L, EEFSEC,
DNAJA1, CCT2, MAPK1, ZW10, ARHGEF1, RPL4, PPP2R1B, RPL26, XRCC5, DDX50, KNL1, SMARCC1, GDI1, PBXIP1, RTCA, AP3S1, ILK, HNRNPUL2, PHGDH, FASTKD2, CTNND1, NELFA, AIMP1, FIP1L1, RPS29,
NDUFA2, FLNA, NIPSNAP1, NIBAN2, BCAS2, ACTN4, DDX55, MYO1B, PLS1, CARD10, LAP3, NUCLEOLIN, ALDOA, NOA1, ATP6V1H, MRPS2, COG1, EHD4, CYTH1, ASPH, RPL13A, RPL27A, TBL2, CYFIP1, MSH2,
ARFGEF2, COPS7B, DYNC1LI1, AP2S1, RPL22, PFKM, SF3A1, MORF4L2, TUBA1C, DNAAF5, NSUN2, TBC1D15, RAD18, NDUFS3, ARFIP1, KIF2C, CAPG, SNX3, PPP1CC, NSUN5, SUPT5H, MAP4, PCNT, EEF1B2, PYCR1,
MCM4, EPPK1, ARAP1, EFHD2, ARHGAP8, DDX3Y, LUC7L2, STON2, SYNCRIP, RALB, LSM1, SMARCAD1, IGF2R, WDR5, TOX4, PGD, PARP1, SRSF5, GNAS, RAB7A, UMPS, RNF2, RPS6KA4, PTBP2, U2AF2,
TRAP1, MRPS16, CKAP4, CLIC1, XPO1, EIF3K, FLOT1, PYCR3, HSPA12A, RPS26, AQR, MYBBP1A, AIMP2, DDX17, PSMD9, PRPF40A, ACTA2, POLR2A, PRPF4, NEDD4, INTS13, DDX42, HNRNPM, SPTAN1, LIMS1,
AFG2A, ZFP91, NXF1, PRKAG1, LGALS3, DHX8, KRT2, FAM120A, PSMD2, HARS1, COPS5, SIN3A, RAD21, EML4, CSDE1, MRPS9, OXSR1, HADHA, ETV6, CCDC124, LRRC1, PNPLA6, MARK2, PAK1, RPL6,
TRIP12, NCAPD2, PDHA1, RANBP2, PARVA, CDC42, CHMP4B, SNRPA, SCCPDH, SF3A2, MRPL19, LUC7L, AIFM1, EIF3M, API5, EIF3F, RBBP5, SREK1, CCT4, NONO, POLR1G, STK16, IGF2BP1, PPM1D, ZNF326,
APBB1IP, SMARCB1, PRPS2, MOGS, TAL1, SMC2, NRG1, RPS27, PGAM5, RPS12, RPS11, GLMN, RPL27, CACYBP, RNMT, RPA1, POLR2I, EPB41L3, LYZ, USP48, H1-1, LGALS4, IGHG1, RUVBL2, DDB1,
ACLY, CAPNS1, QARS, STIP1, RAB5C, ATAD3C, FXR1, CAPN1, ELMO1, UBE2N, EXOC3, NUP37, RPL15, LYPLA2, POLE, HNRNPA1, SGPL1, SRPRA, COPZ1, RRP12, NUP155, MYO1F, GRB7, FARP1, S100A8,
DDX27, RPS8, CBX3, RBM15, CDC73, PRDX6, GTF3C5, GAPDH, PES1, MARCKS, HNRNPF, ELP1, BRD4, EIF4A2, ANAPC7, RIF1, DDX23, NACC1, ILF2, SMCHD1, ATP5F1A, PARVB, NCAPD3, CLPB, SLC25A24,
AP2M1, ARCN1, ESYT1, DDX19B, TBL1XR1, FLNC, DDX39B, MRPS12, SNX5, PRKDC, DYNC1I2, POTEE, FARSB, FASN, HBG1, PRKCA, MRPL12, TECR, UBE2Q1, TFB2M, PPFIA1, EXOC1, GLRX3, STAG2, PTPN11,
POP5, BARD1, PTER, XPO7, NFIC, UBA1, ATP5F1D, RBM12, METTL13, MAGEE2, LSM3, UBD, MATR3, TRA2B, PIGS, IARS1, CTSH, SAR1B, LARP1, DNAJC9, PIP4K2A, ACOT9, RFC2, EPRS1, YWHAZ,
RPS23, AP1B1, RPS17, GOLGA7, PTRH2, WWOX, SFXN1, THOC2, FDFT1, RPL19, SUMO2, HIP1, PPA1, CDK12, RFX1, FHOD1, NR2F6, UBAP2L, MRPS27, RAB5B, TUBGCP4, SRSF2, RPL26L1, ADNP, SNX2,
RPS20, SLIRP, MAP2K4, CCT7, HMGA1, RXRB, TRMT61A, DDX39A, PSPC1, SNX12, RBBP7, MTFMT, U2SURP, U2AF1, LGALS1, TAOK1, KRT19, ATR, CNN2, SNUPN, SUMO1, CWC15, KIF27, RPS21, EMG1,
TCP1, C11orf58, PRPF3, KRT9, SENP3, ATIC, RPS4X, TSG101, BOLA2, GULP1, NAA15, ACSL3, RPS19, ETHE1, HDAC1, POLR3A, GNE, YWHAB, HNRNPD, SLC3A2, TJP1, ACTR1A, CDC5L, DMAP1, YTHDC2,
DHX16, PFKP, ARF3, HELLS, TSLIG3B, EWSR1, ORC2, CDK2AP1, MAP4K4, PITPNB, PLCD3, CDH1, DOCK5, SRRT, DNAH1, SUGT1, YWHAE, PHB2, USP10, NOP56, ROCK2, UPF1, PHKA1, HDLBP, PPID,
CLTC, MRPL9, H2BC13, PPT1, ACACA, NOB1, SETX, PSMC2, BID, LRRC47, HBA2, DNMT1, PKM, CPSF7, COPS4, ATP5PD, RANGAP1, ATP1A1, CD2AP, SNRNP70, BUB1, MX1, GTPBP1, ADD1, GEMIN5,
SET, PPP1R10, SNRNP40, CYTH2, GPN1, HAUS7, EFTUD2, KNTC1, PPIA, MAPK8, KLC4, PSMD11, SEPTIN11, PRDX2, ADAP1, AKR7A2, ERCC1, MRPS34, DEPDC7, KRT6A, TUBB6, SMN2, CCAR1, RPL5, TXN,
PDIA3, SRP14, CAVIN3, MRPS23, CHCHD1, UBL5, RAP1B, BAG6, HIP1R, HSP90B1, GNAI3, UBXN1, GTF2E1, BCL7C, CHD7, TIAL1, TMEM109, TAF1, SLTM, NIPSNAP2, CUL1, XPOT, MSH6, FANCD2, CHMP2A,
ARID1A, ANXA7, ARF1, ANLN, NELFB, RPL36A, TAF5L, MED12, PRPF6, MEMO1, PDCD6IP, LRPPRC, SRP19, UCK2, DDX3X, TNPO1, CBS, PSMD13, PFDN2, HSD17B4, ARF4, RAB10, STOM, CD9, PEG3,
UBE2I, DTYMK, CHEK1, ITGA6, RPL23A, SF3A3, EHD1, MRPS14, SEC22B, RPS25, ACP1, EXOSC10, BZW1, NAT10, RSL1D1, BUB1B, HNRNPC, RAN, GSPT1, ORC3, SQOR, PWP1, NUDT21, THBS1, FAR1,
TUBA3E, MTREX, DOCK2, TYMS, ARL2, S100A7, ARRB1, ACBD5, PSMA7, HNRNPR, TLN2, ECPAS, EXOC5, VSNL1, EIF4H, HSPA6, BZW2, ACADVL, ASF1A, GATAD2A, UBE2M, STAB1, MLH1, SNAPC4, TUFM,
AKT1, GALK1, RPS6, CDC20, TIA1, SNRPD3, B3GAT3, HNRNPA3, TMOD2, PELO, GNPAT, NBN, APOE, NQO1, ARHGEF2, TUBB3, ZCCHC3, CUL2, YTHDF2, MORF4L1, FTSJ1, HSPA9, RPL7, HBG2, LTN1,
SERPINB1, LDHA, METTL1, RPL10, GEMIN4, LYL1, SYMPK, EIF3A, NUF2, ARHGDIB, LLGL2, SCAF8, FAF1, HDAC2, GMPS, SMARCA2, EZR, CHD1L, RBM10, NSF, DYNC1H1, DIAPH1, PI4KA, EIF2B4, ERCC6L,
RPL23, TRMT6, CBL, ACTB, RWDD1, MYO6, TPD52, STXBP5, BABAM1, TP53I3, MAGED2, GOLGB1, CDK3, NFKB2, PLA2G4A, TPR, LSM2, XRN2, EIF3I, ADAMTSL4, DBN1, WIZ, SRI, GTF3C4, PBRM1,
SUPT16H, GPA33, SFPQ, KIDINS220, BUD23, RNF17, TFAM, STAU1, OLA1, SOX15, AHNAK, KDM1A, DUSP23, RPS4Y2, ASAH1, PLIN3, PRPF31, PARP4, SMURF2, ACTC1, PPIB, CCNT1, COPG2, RPS14, UBE2S,
SNRPF, CAPRIN1, ZC3HC1, EIF4E, PPP2R1A, SCAP, PRRC2A, TTC9C, PCMT1, TRMT2A, CNOT10, UBA52, GANAB, NOP16, MBNL1, KCTD12, ALDH18A1, PDXK, AARS1, MTHFD1, XPO5, GSDME, RPS2, NUP107, RPN1,
KRAS, SRRM2, NOC4L, SNRPD2, KRT8, VPS35, SSUH2, SF3B3, RNF130, DDX56, NIPBL, LAS1L, IPO9, RFC4, AKAP1, PNN, TRMT112, RPL32, CNP, RAB35, UTP18, IMP3, RECQL, POLR3D, LASP1,
PTBP1, HP1BP3, NAA38, HK2, RBM4, LRRC59, GRWD1, MPP2, MARS1, DCTN1, NSDHL, HADHB, SCRIB, TPM3, COPS8, ILF3, UBQLN1, MAPK3, PCBP1, MTA3, NUP188, PTPN23, PYGB, STARD10, RFC3,
SRSF9, SEC23A, TJP2, TRIM21, LSM14B, ARL1, SLC25A5, AP3B1, HMGB1, USP24, CFL1, TNFAIP2, NCKAP1, COG4, HLA-B, PRCC, EXOC7, STRAP, EXOSC4, CYTH3, A1CF, RPSA, ACTN1, INTS3, SHC1,
LIG3, NDC80, MCC, GNA14, IGF2BP2, RPS18, H1-10, SSBP1, MRPS35, PSMC4, LONP1, NME1, MRE11, EIF3E, RCC1, EEF1E1, UBE2NL, DNM2, ETF1, SHOC2, SNRPE, MYO15B, SRSF11, PFKL, EEF1G,
EXOC4, VARS1, HIC2, TTK, ACSL5, CRKL, EIF3G, TAF9, SF3B4, TSLIG3A, MBD3, WDR33, SND1, HACD3, NARS2, ABCF3, SMC1A, MAP7, EIF3H, PSME3, HBZ, BRIX1, TMPO, VAMP8, SAR1A,
ENAH, SDAD1, IQGAP2, PKP3, TOP2A, PCNA, LARS1, POP4, VTA1, ANP32B, SRP9, RAB6A, EBNA1BP2, FIG4, GTF3C1, ABT1, PGAM1, G3BP2, PICALM, RHEB, SCP2, SMU1, MRPS28, TRRAP, BLVRB,
PHKG2, IQGAP1, DDRGK1, ARF6, RBM39, NR2F2, CES2, FKBP4, SRSF3, ZC3H4, ENO1, ATP5F1C, RPN2, CPSF1, AP2B1, CLASP1, PLEC, DCTN2, KIF21A, SERPINB6, HEATR1, EIF3C, GPS2, RRS1, BAZ1A,
ARF5, SRPK2, MYH11, PCF11, AUH, YBX1, CCNB1, TUBB1, ASCC3, SEPTIN2, SNRPC, POLR1A, KTI12, CTTN, INTS12, TBC1D4, INTS6, VPS33A, RPS3A, HMGB3, EIF4G2, PSTPIP2, PABPC1, CNOT9, HSP90AB1,
DHX15, PSMA1, KANSL1, HLA-A, COPA, HNRNPAB, NARS1, EDC4, MRPS7, HSD17B10, NCOR1, DDX47, MAP2K2, ELF2, AFG2B, PSMC6, POP1, CAPZA2, RFX5, CPNE3, CNBP, SPEN, OSBP, PHLDB1, RBM7,
NOLC1, ZYX, NPEPPS, TSR1, TANC2, CSNK2B, PCM1, POLD1, SRP54, QKI, SHROOM3, RPL12, PIP4K2C, RBM19, DBR1, MPHOSPH10, PSMD3, IPO7, EPS15, SART3, KIFBP, RIOK1, DHX30, RPL35, P4HB,
CIRBP, STUB1, PRDX1, CDK9, ERI1, TCERG1, UCHL5, HLTF, LSM6, CDK1, RAB11B, MYH14, EIF2D, APEX1, CPSF6, EEF2, POLR3E, HIRA, RSU1, PSMA4, CSE1L, SLC2A1, ACO2, EPCAM, ADD3,
RPL36, CDC27, TARS1, MRPS18B, NOP14, ARHGAP1, BYSL, SMG1, PIK3R2, BRD7, KPNB1, POLR3C, CHERP, NELFE, ATRX, EIF2S3, CHD3, GTPBP4, SRSF4, CHLSN, UPF2, COG6, SCAF4, SDHA, MROH1,
GCN1, EMD, CCDC86, DDX46, SRPK1, PAK4, STAT3, PPIL1, HEXIM2, NUP93, SQSTM1, TTC39B, ACIN1, MAP2K7, PSMD1, PRPF8, SUPV3L1, LSM14A, DHX38, PTCD3, EPB41L2, THRAP3, PHF5A, CLTA, TRMT1L,
TLN1, MIF, CHD4, CCT3, AURKA, DDX41, EIF3L, H4C6, RPL17, FGFBP1, BCLAF1, RRAS, PSMB1, HEXIM1, KPNA1, KPNA2, VDAC1, EIF4B, RPP30, CORO1C, DDOST, DAZAP1, GART, EEF1A1, PSMD12,
RAVER1, RAP2B, CAD, LMO7, GTF2B, INTS1, YEATS4, IK, NUP153, ITSN2, HNRNPA2B1, ATP5PB, MAD1L1, TOMM34, CSTF3, HLA-H, C1QBP, NUP214, RAB11A, RBM42, EIF2S1, COPB1, MRPL48, YES1, RPL8,
SEC31B, EXOSC5, RPL7A, POLR2B, RPS15, ACSL4, TSLIG2, COXFA4, TPT1, GNB3, AK2, COBLL1, ANAPC1, ABCE1, DARS1, G6PD, IMMT, AP2A1, MRTO4, ERAL1, MED4, VDAC2, MTA2, NPLOC4, INTS8,
SMARCC2, CNOT3, TPD52L2, PRMT5, EIF4G1, ERLIN1, SDCBP, HSPE1, GTF3C3, NAPA, SPATS2L, COPG1, VASP, APRT, TUBGCP2, EHHADH, AURKB, THUMPD1, FERMT1, PSMC1, POGZ, ANXA11, AGR2, CHCHD3, FUBP1,
RPS9, MACROH2A1, COPS2, KIF4A, CCT8, SRSF1, PUS7, PUM1, REPS1, RBM3, RAC1, ANKRD17, ABCF1, ARGLU1, ERAP1, RBM27, GUF1, LENG9, AFDN, YME1L1, SF1, CSNK1A1, PDZD8, SSRP1, ZFR,
TAF15, SMARCA4, HNRNPLL, RPS15A, CDKN2AIP, HDGF, RAC2, RALA, CYCS, XRCC6, UTP3, PDF, SRPRB, MRM1, CCT6A, SRP68, EIF3B, TWF1, PAFAH1B3, MRPS31, GAR1, PRMT1, SLC1A3, UBA5, CLP1,
TRIP13, ANXA2, ITGB1, HS2ST1, SRM, PTGES2, UBR4, ALYREF, TARDBP, PAICS, NPM1, SNAPIN, LARP4, ZNF787, MDN1, MYL6B, FAR2, EHMT1, IMPDH2, CPSF3, TAGLN2, GATAD2B, EPS8L2, UBN1, PDCD10,
ATXN2L, DYNC1LI2, VIM, VRK1, NOP9, NF1, VCL, H1-0, SEPTIN7, RPS10, TAF12, PURA, BRD8, DDX6, CUL4A, DPF2, MYL12B, SMARCA5, AKAP8, SNRNP200, FANCI, MINPP1, STAG1, RPS13, FLNB,
NCAPH, VPS51, PABPN1, DSTN, PKN2, DNAJC7, LRWD1, ITPK1, RACK1, NDUFS1, VPS36, SFI1, BTAF1, NTPCR, GTF2I, ITGA4, CCT5, MYO18A, TMEM214, PTGES3, HUWE1, RPL18A, TTLL12, RAE1, ITGA5,
PELP1, GTF2E2, NOC3L, FUS, EPN1, HNRNPH1, FNTA, USO1, AGPS, COPS6, HSPB1, EIF5B, TFPI, ATAD3A, SRP72, G3BP1, SLC25A3, EXOC2, CDC23, GNB1L, ACSM3, WDR36, H1-4, UTP14A, HSPA5,
CPT1A, STRN3, RCOR1, PDCD6, HSP90AA1, SEC24C, SSB, RPLP2, SDHB, IQGAP3, ARPC3, HSDL2, HSPA8, TARS2, DHX9, SEH1L, SNU13, YLPM1, TMEM33, SCYL2, RPS7, LBR, PEG10, NMT1, VAC14,
PECR, STMN1, DIAPH3, PLEK2, RPL18, BPNT1, CLDN1, NCAPG, ECT2, HNRNPA0, PPP1CA

Gene list: DRG1
developmentally regulated GTP binding protein 1.  (NCBI Entrez Gene Database, 4733)
Link: http://www.ncbi.nlm.nih.gov/gene/4733
